Organism: Rattus norvegicus
Source: miEAA, GO Annotations indirect mature

microRNAs (3):
rno-miR-125a-5p, rno-miR-455-5p, rno-miR-125a-3p

microRNA set: high-density lipoprotein particle remodeling (GO:0034375)
